# mmu-miR-34c-3p

Organism: Mus musculus
Source: DIANA-TarBase v9

Targets supported by HITS-CLIP (5):
- Myo1c (myosin IC)
- Osbpl5 (oxysterol binding protein-like 5)
- Hnrnpr (heterogeneous nuclear ribonucleoprotein R)
- Smarcc1 (SWI/SNF related BAF chromatin remodeling complex subunit C1)
- Lin28a (lin-28 homolog A)

Targets supported by qCLASH (1):
- Tmem38b (transmembrane protein 38B)
